# NR1H2 (nuclear receptor subfamily 1 group H member 2)

Organism: Homo sapiens
Source: ChEA3 tissue library, muscle
Content: genes co-expressed with the factor in samples of this tissue

Co-expressed genes (300):
ZNF524, FBXW5, MAF1, MOB2, TBC1D17, MAP2K2, ZNF358, MAP3K10, KEAP1, SHARPIN, NLRX1, PLCD3, FASTK, TOLLIP, CUEDC1, TESK1, ANKRD35, ARL2, DVL1, AKT1S1, UBL7, TMEM150A, MAP2K3, BCL7B, THAP7,
FAM89B, CPTP, ARAF, NHERF2, SLC66A2, PRICKLE3, EXOC3, CENPB, D2HGDH, MAP2K7, ZBTB7A, PDE4A, DEXI, BORCS6, SLC25A28, C16orf86, PLEKHM2, UBXN1, TPRG1L, TMEM250, CHMP6, NAPA, HSF1, ZER1, SPATA2,
VPS4A, NFIX, EVI5L, SLC41A3, IQSEC2, PREB, UCK1, HECTD3, KCTD2, ZBTB47, PEX5, ABTB1, FAM50B, CD99L2, MYPOP, CBX7, SSU72, SPSB3, DECR2, COPS7A, SPR, CTDNEP1, CNPPD1, MARCHF2, RNPEPL1,
CAMTA2, SCN1B, MRPL38, SH2B2, ZNF865, MRPS24, CRAT, METTL25B, TWF2, GTPBP6, PIGZ, PSMF1, TSR3, USF2, DHPS, RXRA, SLC2A4RG, FOXO4, LSM10, CLTB, AURKAIP1, TOM1, ZNF511, FXYD1, CARM1,
ZNF784, NATD1, COX6A2, RSAD1, MACROD1, NPEPL1, PLEKHF1, SURF1, TMEM203, HDAC11, REXO4, PWWP2B, ZNF579, ACADS, ATP5F1D, ZBTB7B, WDTC1, FUZ, ATG4D, UBL4A, DNPEP, AGPAT3, C3orf18, HCFC1R1, DMTN,
SHISA4, TNIP2, VPS37C, C11orf68, NAXD, NOL3, NUDT8, RILP, IPO13, HSPB6, ST3GAL3, WDR45, UBALD2, IMPA2, BTBD6, GAMT, CCDC106, CHMP7, ASB10, RNF10, DNASE1L1, TMEM143, CUEDC2, ABHD14A, UBAC1,
TMEM11, RXRB, CISD3, POLR2J, CCDC22, DHRS4, FHOD1, THEM6, PTGES2, DBNDD1, LRRC20, IFRD2, ORAI1, THAP4, KBTBD4, GPKOW, PLPP7, RPP25L, FBXO6, CNKSR1, PNPLA2, FBXW4, HEXD, LMO1, TNFSF12,
DBNDD2, EEFSEC, RNF220, VEGFB, CCDC92, TMBIM1, STK11, MAPK12, TUSC2, TSSC4, ZFYVE19, DOHH, ENDOG, MON1A, CTF1, ABCF3, ESRRA, TLE5, TMEM205, CTBP1, OR7E47P, GNA11, HEXIM2, ATG9A, CACNG6,
FBXO31, IDH3G, POU6F1, ASB13, EIF4EBP3, C19orf47, PEX10, FLII, INPP5K, UBAP1, PPM1J, ECSIT, ASB12, LRRC14B, SELENBP1, ILRUN, POLL, ZNRF1, TECR, C6orf136, ARHGEF10L, THRA, DGAT1, CDK11B, CFAP46,
RAMP1, DUSP26, THAP11, SLC48A1, TBX1, MUL1, HRAS, MSRB1, MIF4GD, NEURL1, DHX16, MIB2, MID1IP1, SLC35A4, TAFAZZIN, ACADVL, SIRT3, PPP1R1A, PDK2, STUB1, S100A1, SYNPO, RTN2, KIF1C, FAM234A,
NHLRC1, TEF, ZNF76, MAP1LC3A, UCKL1, IRF2BP1, LDHD, CHCHD10, DYNLL2, CYP27A1, HOXC10, STK25, GRK2, MYADML2, DYRK1B, DUSP13B, DGCR6L, URGCP, LIN7B, NRL, DENND4B, FRS3, SLC43A1, SLC25A11, NDUFS8,
PMVK, COG4, BABAM1, SLC6A8, PPP1R3F, ADRM1, PERM1, MED25, RNF31, PCIF1, ISCU, OLFM1, RP11-599B13.6, EIF3G, PRSS56, GYPC, STIMATE, MDH2, ARX, PSMB10, POMGNT2, DEDD, TCAP, PAM16, CLPP
